Organism: Aspergillus nidulans FGSC A4
Source: Gene Ontology annotations
Aspect: cellular component
Evidence codes: IBA biological aspect of ancestor

Genes annotated directly (1):
- bcp1: is active in, IBA

GO term: mitotic spindle pole
Either of the ends of a mitotic spindle, a spindle that forms as part of mitosis, where spindle microtubules are organized; usually contains a microtubule organizing center and accessory molecules, spindle microtubules and astral microtubules.
Identifier: GO:0097431
Parent terms: is a spindle pole; part of mitotic spindle
